regulation of immature T cell proliferation in thymus (GO:0033084)
Mus musculus, miEAA, GO Annotations indirect mature

microRNAs (9):
mmu-miR-3100-3p, mmu-miR-377-3p, mmu-miR-466d-5p, mmu-miR-466i-5p, mmu-miR-466k, mmu-miR-466l-5p, mmu-miR-466q, mmu-miR-542-3p, mmu-miR-582-5p
